GO term: cellular_component (part 1 of 2)
Species: Candida albicans SC5314
Database: Gene Ontology annotations
Description: A location, relative to cellular compartments and structures, occupied by a macromolecular machine. There are three types of cellular components described in the gene ontology: (1) the cellular anatomical entity where a gene product carries out a molecular function (e.g., plasma membrane, cytoskeleton) or membrane-enclosed compartments (e.g., mitochondrion); (2) virion components, where viral proteins act, and (3) the stable macromolecular complexes of which gene product are parts (e.g., the clathrin complex).
Identifier: GO:0005575
Synonyms: cell or subcellular entity; cellular component
Child terms with annotated genes: protein-containing complex (1578); cellular anatomical structure (4220)
Aspect: cellular component
Further genes annotated only to more specific terms: 2346
Evidence codes: ND no data

Genes annotated directly: is active in, ND (3979):
AAH1, AAT1, AAT21, AAT22, ABC1, ABP140, ABP2, ABZ1, ACC1, ACP1, ACP12, ACU1, ADA2, ADAEC, ADE1, ADE12, ADE13, ADE17, ADE2, ADE4, ADE5,7, ADE6, ADH3, ADH4, ADH5,
ADK1, ADR1, AFG1, AGA1, AGE2, AGE3, AGM1, AGT1, AHA1, AHP2, AIF1, AIP5, AKL1, ALD5, ALD6, ALG1, ALG11, ALG2, ALG5, ALG6, ALG8, ALG9, ALK2, ALK6, ALT1,
AMN1, AMO2, ANB1, ANT1, APA2, APE3, ARA1, ARC19, ARC35, ARD, ARF2, ARG1, ARG11, ARG2, ARG4, ARG8, ARG81, ARG83, ARH2, ARL3, ARO10, ARO2, ARO3, ARO4, ARO7,
ARO8, ARO80, ARO9, ARP1, ARP5, ARP8, ARX1, ASE1, ASF1, ASG1, ASG7, ASM3, ASN1, ASR1, ASR3, ATF1, ATG11, ATG15, ATG17, ATP16, ATS1, ATX1, AUR1, AVT1, AVT4,
AVT7, AXL1, AYR1, AYR2, BAS1, BAT22, BBC1, BCK1, BDF1, BEM2, BET2, BET4, BFA1, BFR1, BGL22, BIO2, BIO3, BIO32, BIO4, BIR1, BLM3, BLP1, BMS1, BMT1, BMT3,
BMT4, BMT5, BMT6, BMT7, BMT8, BMT9, BNA31, BNA32, BPH1, BPL1, BRR2, BST1, BTA1, BTS1, BUB3, BUD14, BUD16, BUD20, BUD22, BUD23, BUD32, BUD7, BUL1, BUL4, BUR2,
BZZ1, C1_02220C_A, C1_03040W_A, C1_04850C_A, C1_05550C_A, C1_05730W_A, C1_09040C_A, C1_11180C_A, C1_12860C_A, C1_12980W_A, C1_14520W_A, C1_14630C_A, C2_01960C_A, C2_02360C_A, C2_02650C_A, C2_02670C_A, C2_04410W_A, C2_05310C_A, C2_06400C_A, C2_06610C_A, C2_09550C_A, C2_10330C_A, C2_10800W_A, C3_01440C_A, C3_02890C_A,
C3_02900W_A, C3_02910W_A, C3_02980C_A, C3_02990C_A, C3_03000W_A, C3_03130C_A, C3_04100W_A, C3_04150W_A, C3_06630W_A, C4_00910C_A, C4_01570C_A, C4_01630C_A, C4_01640C_A, C4_01720C_A, C4_02580W_A, C4_02650C_A, C4_02680C_A, C4_02820W_A, C4_03080W_A, C4_03870C_A, C4_04490C_A, C4_07260W_A, C5_02400W_A, C5_03210C_A, C5_03570W_A,
C6_00220C_A, C6_01020W_A, C6_01090C_A, C6_02390W_A, C6_02400W_A, C7_01260W_A, C7_02610C_A, C7_03470W_A, CAALFM_C100020CA, CAALFM_C100030CA, CAALFM_C100160CA, CAALFM_C100190CA, CAALFM_C100200CA, CAALFM_C100270WA, CAALFM_C100310WA, CAALFM_C100320WA, CAALFM_C100370WA, CAALFM_C100410CA, CAALFM_C100420WA, CAALFM_C100450CA, CAALFM_C100470CA, CAALFM_C100510WA, CAALFM_C100520WA, CAALFM_C100530CA, CAALFM_C100540CA,
CAALFM_C100570CA, CAALFM_C100580WA, CAALFM_C100630WA, CAALFM_C100660CA, CAALFM_C100760WA, CAALFM_C100790WA, CAALFM_C100810WA, CAALFM_C100820WA, CAALFM_C100860WA, CAALFM_C100880WA, CAALFM_C100920WA, CAALFM_C100970WA, CAALFM_C101040WA, CAALFM_C101080WA, CAALFM_C101090CA, CAALFM_C101130WA, CAALFM_C101150CA, CAALFM_C101180CA, CAALFM_C101190CA, CAALFM_C101210WA, CAALFM_C101220CA, CAALFM_C101250WA, CAALFM_C101290CA, CAALFM_C101340CA, CAALFM_C101360CA,
CAALFM_C101400CA, CAALFM_C101460WA, CAALFM_C101470WA, CAALFM_C101510WA, CAALFM_C101540WA, CAALFM_C101610CA, CAALFM_C101620CA, CAALFM_C101630WA, CAALFM_C101680CA, CAALFM_C101710WA, CAALFM_C101890CA, CAALFM_C101900CA, CAALFM_C101910WA, CAALFM_C101930WA, CAALFM_C101950CA, CAALFM_C101970WA, CAALFM_C102020WA, CAALFM_C102030CA, CAALFM_C102040CA, CAALFM_C102060WA, CAALFM_C102090CA, CAALFM_C102100WA, CAALFM_C102210WA, CAALFM_C102270CA, CAALFM_C102290CA,
CAALFM_C102300WA, CAALFM_C102310CA, CAALFM_C102320CA, CAALFM_C102370CA, CAALFM_C102380CA, CAALFM_C102390WA, CAALFM_C102430CA, CAALFM_C102440CA, CAALFM_C102450CA, CAALFM_C102470WA, CAALFM_C102490CA, CAALFM_C102500WA, CAALFM_C102650WA, CAALFM_C102690CA, CAALFM_C102720WA, CAALFM_C102730WA, CAALFM_C102740CA, CAALFM_C102760WA, CAALFM_C102770WA, CAALFM_C102780WA, CAALFM_C102800WA, CAALFM_C102830WA, CAALFM_C102850WA, CAALFM_C102890CA, CAALFM_C102950WA,
CAALFM_C102970WA, CAALFM_C103050WA, CAALFM_C103120WA, CAALFM_C103140WA, CAALFM_C103150CA, CAALFM_C103170CA, CAALFM_C103180WA, CAALFM_C103240WA, CAALFM_C103260WA, CAALFM_C103270WA, CAALFM_C103280WA, CAALFM_C103330CA, CAALFM_C103360WA, CAALFM_C103400WA, CAALFM_C103410WA, CAALFM_C103430WA, CAALFM_C103440CA, CAALFM_C103460CA, CAALFM_C103540CA, CAALFM_C103580WA, CAALFM_C103600WA, CAALFM_C103660WA, CAALFM_C103690WA, CAALFM_C103720CA, CAALFM_C103750WA,
CAALFM_C103790CA, CAALFM_C103840WA, CAALFM_C103870CA, CAALFM_C103880CA, CAALFM_C103910CA, CAALFM_C103950CA, CAALFM_C103960CA, CAALFM_C103990WA, CAALFM_C104040CA, CAALFM_C104110WA, CAALFM_C104120CA, CAALFM_C104150CA, CAALFM_C104160CA, CAALFM_C104220CA, CAALFM_C104270CA, CAALFM_C104280CA, CAALFM_C104340CA, CAALFM_C104350CA, CAALFM_C104430CA, CAALFM_C104440WA, CAALFM_C104460CA, CAALFM_C104470CA, CAALFM_C104510WA, CAALFM_C104530CA, CAALFM_C104560WA,
CAALFM_C104580CA, CAALFM_C104590WA, CAALFM_C104600CA, CAALFM_C104620WA, CAALFM_C104640WA, CAALFM_C104700CA, CAALFM_C104710CA, CAALFM_C104720WA, CAALFM_C104790WA, CAALFM_C104800CA, CAALFM_C104840CA, CAALFM_C104860WA, CAALFM_C104910CA, CAALFM_C104930CA, CAALFM_C104940CA, CAALFM_C104960CA, CAALFM_C104970WA, CAALFM_C105100WA, CAALFM_C105150CA, CAALFM_C105200CA, CAALFM_C105210CA, CAALFM_C105220CA, CAALFM_C105250WA, CAALFM_C105270CA, CAALFM_C105320CA,
CAALFM_C105330CA, CAALFM_C105360CA, CAALFM_C105370CA, CAALFM_C105380CA, CAALFM_C105390CA, CAALFM_C105400CA, CAALFM_C105420WA, CAALFM_C105440CA, CAALFM_C105450WA, CAALFM_C105480CA, CAALFM_C105490CA, CAALFM_C105520WA, CAALFM_C105540CA, CAALFM_C105610WA, CAALFM_C105650WA, CAALFM_C105660CA, CAALFM_C105670WA, CAALFM_C105690CA, CAALFM_C105740CA, CAALFM_C105790WA, CAALFM_C105830WA, CAALFM_C105890WA, CAALFM_C105900WA, CAALFM_C105920WA, CAALFM_C105930CA,
CAALFM_C105950CA, CAALFM_C105970WA, CAALFM_C105980WA, CAALFM_C105990CA, CAALFM_C106030CA, CAALFM_C106120CA, CAALFM_C106150WA, CAALFM_C106160WA, CAALFM_C106190CA, CAALFM_C106200WA, CAALFM_C106220CA, CAALFM_C106250WA, CAALFM_C106320WA, CAALFM_C106340WA, CAALFM_C106350WA, CAALFM_C106360WA, CAALFM_C106380CA, CAALFM_C106390WA, CAALFM_C106400CA, CAALFM_C106410WA, CAALFM_C106420CA, CAALFM_C106430CA, CAALFM_C106440CA, CAALFM_C106480CA, CAALFM_C106500WA,
CAALFM_C106540CA, CAALFM_C106560WA, CAALFM_C106590CA, CAALFM_C106600WA, CAALFM_C106620CA, CAALFM_C106640CA, CAALFM_C106660WA, CAALFM_C106670WA, CAALFM_C106720CA, CAALFM_C106750WA, CAALFM_C106770WA, CAALFM_C106800WA, CAALFM_C106820WA, CAALFM_C106840CA, CAALFM_C106870CA, CAALFM_C106910CA, CAALFM_C106920CA, CAALFM_C106970CA, CAALFM_C107010WA, CAALFM_C107040CA, CAALFM_C107050CA, CAALFM_C107060CA, CAALFM_C107090CA, CAALFM_C107100CA, CAALFM_C107130CA,
CAALFM_C107150WA, CAALFM_C107160CA, CAALFM_C107220WA, CAALFM_C107260CA, CAALFM_C107280CA, CAALFM_C107340WA, CAALFM_C107360WA, CAALFM_C107390WA, CAALFM_C107400CA, CAALFM_C107470CA, CAALFM_C107480CA, CAALFM_C107490CA, CAALFM_C107510WA, CAALFM_C107530WA, CAALFM_C107560WA, CAALFM_C107570CA, CAALFM_C107640CA, CAALFM_C107650WA, CAALFM_C107660WA, CAALFM_C107780WA, CAALFM_C107790CA, CAALFM_C107820WA, CAALFM_C107840WA, CAALFM_C107850CA, CAALFM_C107860WA,
CAALFM_C107920WA, CAALFM_C107950CA, CAALFM_C107960WA, CAALFM_C107980CA, CAALFM_C107990CA, CAALFM_C108040WA, CAALFM_C108080CA, CAALFM_C108240CA, CAALFM_C108340CA, CAALFM_C108350CA, CAALFM_C108440CA, CAALFM_C108470WA, CAALFM_C108520CA, CAALFM_C108530WA, CAALFM_C108630WA, CAALFM_C108690WA, CAALFM_C108700WA, CAALFM_C108710WA, CAALFM_C108730WA, CAALFM_C108760WA, CAALFM_C108770WA, CAALFM_C108820CA, CAALFM_C108830CA, CAALFM_C108860CA, CAALFM_C108900WA,
CAALFM_C108920WA, CAALFM_C109000WA, CAALFM_C109060CA, CAALFM_C109070WA, CAALFM_C109110WA, CAALFM_C109240CA, CAALFM_C109280WA, CAALFM_C109300CA, CAALFM_C109310CA, CAALFM_C109320CA, CAALFM_C109330WA, CAALFM_C109340CA, CAALFM_C109350WA, CAALFM_C109390WA, CAALFM_C109430WA, CAALFM_C109500WA, CAALFM_C109520CA, CAALFM_C109540WA, CAALFM_C109550WA, CAALFM_C109570WA, CAALFM_C109610WA, CAALFM_C109620CA, CAALFM_C109650WA, CAALFM_C109700WA, CAALFM_C109710CA,
CAALFM_C109740CA, CAALFM_C109750WA, CAALFM_C109770WA, CAALFM_C109780CA, CAALFM_C109790CA, CAALFM_C109810WA, CAALFM_C109820CA, CAALFM_C109910CA, CAALFM_C109930WA, CAALFM_C109940WA, CAALFM_C109980CA, CAALFM_C110060CA, CAALFM_C110080WA, CAALFM_C110090CA, CAALFM_C110110WA, CAALFM_C110120CA, CAALFM_C110140CA, CAALFM_C110170WA, CAALFM_C110190WA, CAALFM_C110230CA, CAALFM_C110240CA, CAALFM_C110250CA, CAALFM_C110280CA, CAALFM_C110310WA, CAALFM_C110320WA,
CAALFM_C110330CA, CAALFM_C110340WA, CAALFM_C110350CA, CAALFM_C110360CA, CAALFM_C110410WA, CAALFM_C110420CA, CAALFM_C110440WA, CAALFM_C110500WA, CAALFM_C110510WA, CAALFM_C110520WA, CAALFM_C110540CA, CAALFM_C110560CA, CAALFM_C110570CA, CAALFM_C110580CA, CAALFM_C110620WA, CAALFM_C110630CA, CAALFM_C110690WA, CAALFM_C110730WA, CAALFM_C110820CA, CAALFM_C110840CA, CAALFM_C110850WA, CAALFM_C110880WA, CAALFM_C110890CA, CAALFM_C110910CA, CAALFM_C110950CA,
CAALFM_C110960WA, CAALFM_C110980WA, CAALFM_C111000CA, CAALFM_C111020WA, CAALFM_C111050WA, CAALFM_C111080WA, CAALFM_C111100WA, CAALFM_C111110CA, CAALFM_C111120CA, CAALFM_C111140WA, CAALFM_C111150WA, CAALFM_C111160CA, CAALFM_C111200WA, CAALFM_C111260CA, CAALFM_C111270WA, CAALFM_C111290WA, CAALFM_C111300CA, CAALFM_C111320CA, CAALFM_C111370CA, CAALFM_C111390WA, CAALFM_C111410CA, CAALFM_C111430WA, CAALFM_C111510CA, CAALFM_C111530CA, CAALFM_C111560CA,
CAALFM_C111570WA, CAALFM_C111580WA, CAALFM_C111610CA, CAALFM_C111670WA, CAALFM_C111690WA, CAALFM_C111720WA, CAALFM_C111730WA, CAALFM_C111740WA, CAALFM_C111770CA, CAALFM_C111790WA, CAALFM_C111850WA, CAALFM_C111880WA, CAALFM_C111890WA, CAALFM_C111900CA, CAALFM_C111910WA, CAALFM_C111920WA, CAALFM_C111940CA, CAALFM_C111950WA, CAALFM_C111960CA, CAALFM_C111970CA, CAALFM_C112000CA, CAALFM_C112040WA, CAALFM_C112060CA, CAALFM_C112070CA, CAALFM_C112090CA,
CAALFM_C112110CA, CAALFM_C112140WA, CAALFM_C112170CA, CAALFM_C112180CA, CAALFM_C112240CA, CAALFM_C112250CA, CAALFM_C112330WA, CAALFM_C112370WA, CAALFM_C112400CA, CAALFM_C112430WA, CAALFM_C112440WA, CAALFM_C112470WA, CAALFM_C112540WA, CAALFM_C112570CA, CAALFM_C112610WA, CAALFM_C112640WA, CAALFM_C112670CA, CAALFM_C112680WA, CAALFM_C112690CA, CAALFM_C112700WA, CAALFM_C112710CA, CAALFM_C112720CA, CAALFM_C112740WA, CAALFM_C112760WA, CAALFM_C112800WA,
CAALFM_C112820CA, CAALFM_C112830CA, CAALFM_C112840WA, CAALFM_C112870CA, CAALFM_C112880CA, CAALFM_C112900WA, CAALFM_C112910WA, CAALFM_C112940CA, CAALFM_C112950WA, CAALFM_C113010WA, CAALFM_C113030CA, CAALFM_C113060CA, CAALFM_C113100WA, CAALFM_C113180WA, CAALFM_C113240WA, CAALFM_C113250WA, CAALFM_C113260WA, CAALFM_C113330CA, CAALFM_C113370WA, CAALFM_C113380WA, CAALFM_C113390WA, CAALFM_C113430CA, CAALFM_C113560WA, CAALFM_C113590WA, CAALFM_C113600WA,
CAALFM_C113650CA, CAALFM_C113720WA, CAALFM_C113750CA, CAALFM_C113770CA, CAALFM_C113790CA, CAALFM_C113810WA, CAALFM_C113820CA, CAALFM_C114030WA, CAALFM_C114080WA, CAALFM_C114090WA, CAALFM_C114160WA, CAALFM_C114170WA, CAALFM_C114180WA, CAALFM_C114190CA, CAALFM_C114200WA, CAALFM_C114250CA, CAALFM_C114270WA, CAALFM_C114310WA, CAALFM_C114320CA, CAALFM_C114330WA, CAALFM_C114350WA, CAALFM_C114430CA, CAALFM_C114450CA, CAALFM_C114470WA, CAALFM_C114480WA,
CAALFM_C114500CA, CAALFM_C114530WA, CAALFM_C114550CA, CAALFM_C114560CA, CAALFM_C114580CA, CAALFM_C200060CA, CAALFM_C200090WA, CAALFM_C200180CA, CAALFM_C200220CA, CAALFM_C200230WA, CAALFM_C200270CA, CAALFM_C200280CA, CAALFM_C200290WA, CAALFM_C200310WA, CAALFM_C200320WA, CAALFM_C200360CA, CAALFM_C200390CA, CAALFM_C200410CA, CAALFM_C200490WA, CAALFM_C200510WA, CAALFM_C200560WA, CAALFM_C200590WA, CAALFM_C200600CA, CAALFM_C200620CA, CAALFM_C200630CA,
CAALFM_C200640WA, CAALFM_C200650WA, CAALFM_C200690WA, CAALFM_C200730CA, CAALFM_C200740CA, CAALFM_C200760CA, CAALFM_C200770WA, CAALFM_C200810CA, CAALFM_C200820WA, CAALFM_C200840WA, CAALFM_C200860CA, CAALFM_C200880WA, CAALFM_C200890WA, CAALFM_C200900WA, CAALFM_C200920WA, CAALFM_C201040WA, CAALFM_C201050WA, CAALFM_C201060CA, CAALFM_C201070WA, CAALFM_C201140CA, CAALFM_C201160WA, CAALFM_C201190CA, CAALFM_C201220WA, CAALFM_C201230WA, CAALFM_C201250WA,
CAALFM_C201260WA, CAALFM_C201310WA, CAALFM_C201420CA, CAALFM_C201450CA, CAALFM_C201460CA, CAALFM_C201490CA, CAALFM_C201500WA, CAALFM_C201510CA, CAALFM_C201530CA, CAALFM_C201540WA, CAALFM_C201570WA, CAALFM_C201630WA, CAALFM_C201650WA, CAALFM_C201660CA, CAALFM_C201680CA, CAALFM_C201720CA, CAALFM_C201730WA, CAALFM_C201740CA, CAALFM_C201750CA, CAALFM_C201760CA, CAALFM_C201800WA, CAALFM_C201820CA, CAALFM_C201860CA, CAALFM_C201870CA, CAALFM_C201900CA,
CAALFM_C201910WA, CAALFM_C201930CA, CAALFM_C202000WA, CAALFM_C202020WA, CAALFM_C202040WA, CAALFM_C202050CA, CAALFM_C202090WA, CAALFM_C202110CA, CAALFM_C202130CA, CAALFM_C202140CA, CAALFM_C202170WA, CAALFM_C202190CA, CAALFM_C202220CA, CAALFM_C202230CA, CAALFM_C202260WA, CAALFM_C202290CA, CAALFM_C202330WA, CAALFM_C202390WA, CAALFM_C202420CA, CAALFM_C202500WA, CAALFM_C202520WA, CAALFM_C202530WA, CAALFM_C202540WA, CAALFM_C202550CA, CAALFM_C202660WA,
CAALFM_C202700CA, CAALFM_C202710CA, CAALFM_C202720WA, CAALFM_C202750CA, CAALFM_C202800WA, CAALFM_C202820CA, CAALFM_C202840CA, CAALFM_C202910WA, CAALFM_C202920WA, CAALFM_C202930CA, CAALFM_C202960CA, CAALFM_C203000CA, CAALFM_C203020CA, CAALFM_C203110WA, CAALFM_C203140CA, CAALFM_C203150CA, CAALFM_C203170WA, CAALFM_C203210WA, CAALFM_C203290WA, CAALFM_C203340WA, CAALFM_C203360WA, CAALFM_C203410WA, CAALFM_C203420CA, CAALFM_C203450WA, CAALFM_C203490CA,
CAALFM_C203500WA, CAALFM_C203530WA, CAALFM_C203550CA, CAALFM_C203560CA, CAALFM_C203570CA, CAALFM_C203630WA, CAALFM_C203700WA, CAALFM_C203760CA, CAALFM_C203780CA, CAALFM_C203800CA, CAALFM_C203830WA, CAALFM_C203890WA, CAALFM_C203900CA, CAALFM_C203950WA, CAALFM_C203970WA, CAALFM_C204000CA, CAALFM_C204080WA, CAALFM_C204090WA, CAALFM_C204100WA, CAALFM_C204110WA, CAALFM_C204120CA, CAALFM_C204130WA, CAALFM_C204160WA, CAALFM_C204170CA, CAALFM_C204180CA,
CAALFM_C204300CA, CAALFM_C204320WA, CAALFM_C204330CA, CAALFM_C204340CA, CAALFM_C204380CA, CAALFM_C204400WA, CAALFM_C204430WA, CAALFM_C204440WA, CAALFM_C204450WA, CAALFM_C204480WA, CAALFM_C204490WA, CAALFM_C204520CA, CAALFM_C204570WA, CAALFM_C204620WA, CAALFM_C204670WA, CAALFM_C204700CA, CAALFM_C204730WA, CAALFM_C204740CA, CAALFM_C204770WA, CAALFM_C204790CA, CAALFM_C204820WA, CAALFM_C204830WA, CAALFM_C204850CA, CAALFM_C204960CA, CAALFM_C204990WA,
CAALFM_C205020WA, CAALFM_C205040CA, CAALFM_C205050CA, CAALFM_C205060CA, CAALFM_C205080CA, CAALFM_C205130WA, CAALFM_C205170WA, CAALFM_C205290CA, CAALFM_C205300CA, CAALFM_C205330CA, CAALFM_C205380WA, CAALFM_C205390CA, CAALFM_C205400WA, CAALFM_C205480CA, CAALFM_C205490WA, CAALFM_C205510CA, CAALFM_C205520WA, CAALFM_C205530CA, CAALFM_C205560WA, CAALFM_C205570CA, CAALFM_C205580WA, CAALFM_C205590CA, CAALFM_C205640WA, CAALFM_C205670CA, CAALFM_C205750WA,
CAALFM_C205760CA, CAALFM_C205770WA, CAALFM_C205800CA, CAALFM_C205810WA, CAALFM_C205820WA, CAALFM_C205830CA, CAALFM_C205840WA, CAALFM_C205850CA, CAALFM_C205860CA, CAALFM_C205870WA, CAALFM_C205910WA, CAALFM_C205960CA, CAALFM_C205980CA, CAALFM_C205990CA, CAALFM_C206030WA, CAALFM_C206040CA, CAALFM_C206080CA, CAALFM_C206090WA, CAALFM_C206120CA, CAALFM_C206140CA, CAALFM_C206160WA, CAALFM_C206200CA, CAALFM_C206230WA, CAALFM_C206270WA, CAALFM_C206280CA,
CAALFM_C206320WA, CAALFM_C206350CA, CAALFM_C206480WA, CAALFM_C206490WA, CAALFM_C206510WA, CAALFM_C206520CA, CAALFM_C206530WA, CAALFM_C206570CA, CAALFM_C206620WA, CAALFM_C206630CA, CAALFM_C206650CA, CAALFM_C206710WA, CAALFM_C206740WA, CAALFM_C206750CA, CAALFM_C206760CA, CAALFM_C206770WA, CAALFM_C206780CA, CAALFM_C206800CA, CAALFM_C206890CA, CAALFM_C206920CA, CAALFM_C206930CA, CAALFM_C206950CA, CAALFM_C206980WA, CAALFM_C206990WA, CAALFM_C207000WA,
CAALFM_C207020CA, CAALFM_C207040WA, CAALFM_C207080CA, CAALFM_C207110CA, CAALFM_C207140WA, CAALFM_C207180WA, CAALFM_C207200WA, CAALFM_C207220WA, CAALFM_C207240CA, CAALFM_C207250CA, CAALFM_C207270WA, CAALFM_C207280WA, CAALFM_C207360WA, CAALFM_C207370WA, CAALFM_C207390CA, CAALFM_C207410WA, CAALFM_C207420WA, CAALFM_C207430CA, CAALFM_C207440CA, CAALFM_C207510WA, CAALFM_C207540WA, CAALFM_C207610CA, CAALFM_C207620WA, CAALFM_C207650CA, CAALFM_C207690WA,
CAALFM_C207700CA, CAALFM_C207710WA, CAALFM_C207720CA, CAALFM_C207740WA, CAALFM_C207770CA, CAALFM_C207790CA, CAALFM_C207800WA, CAALFM_C207840WA, CAALFM_C207860WA, CAALFM_C207870CA, CAALFM_C207910CA, CAALFM_C207920WA, CAALFM_C207980WA, CAALFM_C208020CA, CAALFM_C208030WA, CAALFM_C208090WA, CAALFM_C208150WA, CAALFM_C208170WA, CAALFM_C208180CA, CAALFM_C208200WA, CAALFM_C208260WA, CAALFM_C208320CA, CAALFM_C208330WA, CAALFM_C208340CA, CAALFM_C208350CA,
CAALFM_C208390WA, CAALFM_C208400CA, CAALFM_C208420WA, CAALFM_C208450WA, CAALFM_C208460CA, CAALFM_C208510WA, CAALFM_C208520CA, CAALFM_C208530CA, CAALFM_C208540CA, CAALFM_C208580WA, CAALFM_C208620WA, CAALFM_C208630CA, CAALFM_C208650WA, CAALFM_C208660CA, CAALFM_C208690CA, CAALFM_C208720WA, CAALFM_C208740WA, CAALFM_C208750WA, CAALFM_C208770CA, CAALFM_C208830WA, CAALFM_C208840WA, CAALFM_C208850CA, CAALFM_C208910CA, CAALFM_C208920WA, CAALFM_C208950WA,
CAALFM_C209000CA, CAALFM_C209030WA, CAALFM_C209040WA, CAALFM_C209050CA, CAALFM_C209070CA, CAALFM_C209100CA, CAALFM_C209110CA, CAALFM_C209180WA, CAALFM_C209240CA, CAALFM_C209250WA, CAALFM_C209290WA, CAALFM_C209310CA, CAALFM_C209330CA, CAALFM_C209340WA, CAALFM_C209420WA, CAALFM_C209480WA, CAALFM_C209500WA, CAALFM_C209510CA, CAALFM_C209560CA, CAALFM_C209570CA, CAALFM_C209590CA, CAALFM_C209610WA, CAALFM_C209620WA, CAALFM_C209630CA, CAALFM_C209650WA,
CAALFM_C209660WA, CAALFM_C209670CA, CAALFM_C209680WA, CAALFM_C209690CA, CAALFM_C209710CA, CAALFM_C209760WA, CAALFM_C209800CA, CAALFM_C209810CA, CAALFM_C209820WA, CAALFM_C209830CA, CAALFM_C209850CA, CAALFM_C209860CA, CAALFM_C209880CA, CAALFM_C209910CA, CAALFM_C209920WA, CAALFM_C209930WA, CAALFM_C209960WA, CAALFM_C209970CA, CAALFM_C209980WA, CAALFM_C210000CA, CAALFM_C210020CA, CAALFM_C210060CA, CAALFM_C210070WA, CAALFM_C210120WA, CAALFM_C210130WA,
CAALFM_C210160WA, CAALFM_C210170CA, CAALFM_C210200WA, CAALFM_C210300CA, CAALFM_C210320CA, CAALFM_C210460CA, CAALFM_C210470CA, CAALFM_C210600WA, CAALFM_C210630WA, CAALFM_C210650WA, CAALFM_C210670WA, CAALFM_C210680WA, CAALFM_C210700CA, CAALFM_C210730WA, CAALFM_C210740CA, CAALFM_C210790CA, CAALFM_C210820CA, CAALFM_C210830WA, CAALFM_C210850CA, CAALFM_C210860CA, CAALFM_C210870WA, CAALFM_C300010CA, CAALFM_C300030CA, CAALFM_C300050CA, CAALFM_C300120WA,
CAALFM_C300130CA, CAALFM_C300140WA, CAALFM_C300150WA, CAALFM_C300160CA, CAALFM_C300190WA, CAALFM_C300230CA, CAALFM_C300270CA, CAALFM_C300300WA, CAALFM_C300310CA, CAALFM_C300340WA, CAALFM_C300360WA, CAALFM_C300380CA, CAALFM_C300400CA, CAALFM_C300410CA, CAALFM_C300420WA, CAALFM_C300440WA, CAALFM_C300470WA, CAALFM_C300500CA, CAALFM_C300510WA, CAALFM_C300520WA, CAALFM_C300530CA, CAALFM_C300570CA, CAALFM_C300590WA, CAALFM_C300610WA, CAALFM_C300620CA,
CAALFM_C300630WA, CAALFM_C300640WA, CAALFM_C300680CA, CAALFM_C300730WA, CAALFM_C300790WA, CAALFM_C300830CA, CAALFM_C300840CA, CAALFM_C300890CA, CAALFM_C300910WA, CAALFM_C300940WA, CAALFM_C300950CA, CAALFM_C300990CA, CAALFM_C301020WA, CAALFM_C301050CA, CAALFM_C301060WA, CAALFM_C301070CA, CAALFM_C301090WA, CAALFM_C301100WA, CAALFM_C301120WA, CAALFM_C301130CA, CAALFM_C301140WA, CAALFM_C301150CA, CAALFM_C301170WA, CAALFM_C301180CA, CAALFM_C301190CA,
CAALFM_C301210CA, CAALFM_C301220WA, CAALFM_C301230CA, CAALFM_C301260CA, CAALFM_C301280WA, CAALFM_C301310WA, CAALFM_C301340WA, CAALFM_C301420CA, CAALFM_C301430WA, CAALFM_C301510WA, CAALFM_C301520CA, CAALFM_C301570WA, CAALFM_C301590WA, CAALFM_C301620WA, CAALFM_C301640CA, CAALFM_C301660WA, CAALFM_C301670WA, CAALFM_C301680CA, CAALFM_C301690WA, CAALFM_C301740CA, CAALFM_C301780CA, CAALFM_C301790CA, CAALFM_C301800CA, CAALFM_C301820WA, CAALFM_C301850WA,
CAALFM_C301900CA, CAALFM_C301970CA, CAALFM_C302010CA, CAALFM_C302020WA, CAALFM_C302040CA, CAALFM_C302060WA, CAALFM_C302070CA, CAALFM_C302090CA, CAALFM_C302120WA, CAALFM_C302140CA, CAALFM_C302180CA, CAALFM_C302200WA, CAALFM_C302210CA, CAALFM_C302250CA, CAALFM_C302290WA, CAALFM_C302330CA, CAALFM_C302340WA, CAALFM_C302350WA, CAALFM_C302360CA, CAALFM_C302390WA, CAALFM_C302570WA, CAALFM_C302580CA, CAALFM_C302620CA, CAALFM_C302630CA, CAALFM_C302660WA,
CAALFM_C302670WA, CAALFM_C302690CA, CAALFM_C302710WA, CAALFM_C302720WA, CAALFM_C302750WA, CAALFM_C302760CA, CAALFM_C302790WA, CAALFM_C302870CA, CAALFM_C302920WA, CAALFM_C302930WA, CAALFM_C303020WA, CAALFM_C303080WA, CAALFM_C303110WA, CAALFM_C303150WA, CAALFM_C303160CA, CAALFM_C303190CA, CAALFM_C303200CA, CAALFM_C303210WA, CAALFM_C303260WA, CAALFM_C303310CA, CAALFM_C303330CA, CAALFM_C303340CA, CAALFM_C303370CA, CAALFM_C303380WA, CAALFM_C303430CA,
CAALFM_C303460CA, CAALFM_C303470WA, CAALFM_C303510CA, CAALFM_C303530WA, CAALFM_C303540WA, CAALFM_C303560WA, CAALFM_C303570CA, CAALFM_C303620CA, CAALFM_C303670WA, CAALFM_C303680WA, CAALFM_C303690WA, CAALFM_C303740WA, CAALFM_C303760WA, CAALFM_C303770CA, CAALFM_C303780WA, CAALFM_C303820CA, CAALFM_C303830WA, CAALFM_C303840CA, CAALFM_C303860WA, CAALFM_C303920WA, CAALFM_C303980CA, CAALFM_C304040WA, CAALFM_C304130WA, CAALFM_C304170WA, CAALFM_C304190WA,
CAALFM_C304210WA, CAALFM_C304230WA, CAALFM_C304260WA, CAALFM_C304310CA, CAALFM_C304330CA, CAALFM_C304350CA, CAALFM_C304370CA, CAALFM_C304420WA, CAALFM_C304440CA, CAALFM_C304450CA, CAALFM_C304510WA, CAALFM_C304540CA, CAALFM_C304620CA, CAALFM_C304630WA, CAALFM_C304650WA, CAALFM_C304700WA, CAALFM_C304730CA, CAALFM_C304750WA, CAALFM_C304780CA, CAALFM_C304790WA, CAALFM_C304800CA, CAALFM_C304810CA, CAALFM_C304840CA, CAALFM_C304870WA, CAALFM_C304920CA,
CAALFM_C305010CA, CAALFM_C305020WA, CAALFM_C305060WA, CAALFM_C305080WA, CAALFM_C305090CA, CAALFM_C305110WA, CAALFM_C305120CA, CAALFM_C305140CA, CAALFM_C305150WA, CAALFM_C305250CA, CAALFM_C305290CA, CAALFM_C305300CA, CAALFM_C305320WA, CAALFM_C305330CA, CAALFM_C305360CA, CAALFM_C305400CA, CAALFM_C305410WA, CAALFM_C305430WA, CAALFM_C305440CA, CAALFM_C305450CA, CAALFM_C305460WA, CAALFM_C305510WA, CAALFM_C305550CA, CAALFM_C305640WA, CAALFM_C305660CA,
CAALFM_C305680WA, CAALFM_C305750CA, CAALFM_C305790CA, CAALFM_C305800WA, CAALFM_C305840WA, CAALFM_C305850WA, CAALFM_C305860CA, CAALFM_C305880CA, CAALFM_C305900WA, CAALFM_C305950WA, CAALFM_C305990CA, CAALFM_C306040WA, CAALFM_C306050CA, CAALFM_C306110CA, CAALFM_C306140WA, CAALFM_C306240CA, CAALFM_C306260CA, CAALFM_C306270CA, CAALFM_C306280WA, CAALFM_C306290WA, CAALFM_C306370CA, CAALFM_C306390WA, CAALFM_C306410CA, CAALFM_C306490WA, CAALFM_C306530WA,
CAALFM_C306540CA, CAALFM_C306550CA, CAALFM_C306560WA, CAALFM_C306600CA, CAALFM_C306610WA, CAALFM_C306640WA, CAALFM_C306660CA, CAALFM_C306670CA, CAALFM_C306680CA, CAALFM_C306690CA, CAALFM_C306700CA, CAALFM_C306730WA, CAALFM_C306740WA, CAALFM_C306800CA, CAALFM_C306810WA, CAALFM_C306830CA, CAALFM_C306860CA, CAALFM_C306940WA, CAALFM_C306950WA, CAALFM_C306970WA, CAALFM_C306990WA, CAALFM_C307030CA, CAALFM_C307050WA, CAALFM_C307070CA, CAALFM_C307100CA,
CAALFM_C307110WA, CAALFM_C307120WA, CAALFM_C307130WA, CAALFM_C307140CA, CAALFM_C307240WA, CAALFM_C307280CA, CAALFM_C307290WA, CAALFM_C307330WA, CAALFM_C307370WA, CAALFM_C307380WA, CAALFM_C307400WA, CAALFM_C307430WA, CAALFM_C307450CA, CAALFM_C307460WA, CAALFM_C307490WA, CAALFM_C307540CA, CAALFM_C307550CA, CAALFM_C307570CA, CAALFM_C307590WA, CAALFM_C307600WA, CAALFM_C307630CA, CAALFM_C307650CA, CAALFM_C307670WA, CAALFM_C307690CA, CAALFM_C307700WA,
CAALFM_C307740WA, CAALFM_C307760CA, CAALFM_C307800CA, CAALFM_C307820WA, CAALFM_C307840CA, CAALFM_C307880CA, CAALFM_C307910WA, CAALFM_C307920WA, CAALFM_C307930CA, CAALFM_C307940WA, CAALFM_C400030CA, CAALFM_C400050WA, CAALFM_C400060WA, CAALFM_C400070CA, CAALFM_C400080CA, CAALFM_C400100CA, CAALFM_C400170WA, CAALFM_C400190WA, CAALFM_C400210WA, CAALFM_C400230WA, CAALFM_C400250WA, CAALFM_C400260WA, CAALFM_C400290CA, CAALFM_C400320CA, CAALFM_C400330CA,
CAALFM_C400380WA, CAALFM_C400390WA, CAALFM_C400420CA, CAALFM_C400460CA, CAALFM_C400470CA, CAALFM_C400490WA, CAALFM_C400500WA, CAALFM_C400530CA, CAALFM_C400580WA, CAALFM_C400610WA, CAALFM_C400640WA, CAALFM_C400690CA, CAALFM_C400700CA, CAALFM_C400710WA, CAALFM_C400730CA, CAALFM_C400740WA, CAALFM_C400750CA, CAALFM_C400770CA, CAALFM_C400810CA, CAALFM_C400820WA, CAALFM_C400840WA, CAALFM_C400850CA, CAALFM_C400860CA, CAALFM_C400880WA, CAALFM_C400920CA,
CAALFM_C400940WA, CAALFM_C400950CA, CAALFM_C401020CA, CAALFM_C401090CA, CAALFM_C401120CA, CAALFM_C401130CA, CAALFM_C401140CA, CAALFM_C401220CA, CAALFM_C401230CA, CAALFM_C401240CA, CAALFM_C401290WA, CAALFM_C401300WA, CAALFM_C401310WA, CAALFM_C401340WA, CAALFM_C401420WA, CAALFM_C401430CA, CAALFM_C401460CA, CAALFM_C401470WA, CAALFM_C401510WA, CAALFM_C401560CA, CAALFM_C401650CA, CAALFM_C401660WA, CAALFM_C401710CA, CAALFM_C401730CA, CAALFM_C401760WA,
CAALFM_C401780CA, CAALFM_C401800WA, CAALFM_C401820CA, CAALFM_C401830CA, CAALFM_C401840CA, CAALFM_C401860CA, CAALFM_C401910WA, CAALFM_C401930CA, CAALFM_C401960CA, CAALFM_C401970WA, CAALFM_C401990WA, CAALFM_C402040WA, CAALFM_C402080WA, CAALFM_C402110WA, CAALFM_C402150CA, CAALFM_C402160CA, CAALFM_C402170CA, CAALFM_C402190CA, CAALFM_C402200CA, CAALFM_C402210WA, CAALFM_C402260CA, CAALFM_C402330CA, CAALFM_C402340WA, CAALFM_C402400CA, CAALFM_C402450WA,
CAALFM_C402520CA, CAALFM_C402570CA, CAALFM_C402620CA, CAALFM_C402660WA, CAALFM_C402690WA, CAALFM_C402700WA, CAALFM_C402720CA, CAALFM_C402740WA, CAALFM_C402770CA, CAALFM_C402780WA, CAALFM_C402850WA, CAALFM_C402860WA, CAALFM_C402880CA, CAALFM_C402920WA, CAALFM_C402930WA, CAALFM_C402950CA, CAALFM_C403000CA, CAALFM_C403040WA, CAALFM_C403050CA, CAALFM_C403090WA, CAALFM_C403130WA, CAALFM_C403140CA, CAALFM_C403150WA, CAALFM_C403160CA, CAALFM_C403170WA,
CAALFM_C403190WA, CAALFM_C403200CA, CAALFM_C403230CA, CAALFM_C403290WA, CAALFM_C403300CA, CAALFM_C403310CA, CAALFM_C403320WA, CAALFM_C403370CA, CAALFM_C403400WA, CAALFM_C403460CA, CAALFM_C403480CA, CAALFM_C403490CA, CAALFM_C403500CA, CAALFM_C403530WA, CAALFM_C403580WA, CAALFM_C403600CA, CAALFM_C403720CA, CAALFM_C403730CA, CAALFM_C403760WA, CAALFM_C403770WA, CAALFM_C403780CA, CAALFM_C403810WA, CAALFM_C403830WA, CAALFM_C403860CA, CAALFM_C403880WA,
CAALFM_C403920WA, CAALFM_C403950CA, CAALFM_C403960WA, CAALFM_C403990CA, CAALFM_C404010WA, CAALFM_C404020CA, CAALFM_C404040WA, CAALFM_C404110WA, CAALFM_C404120CA, CAALFM_C404130WA, CAALFM_C404140WA, CAALFM_C404160WA, CAALFM_C404190CA, CAALFM_C404200CA, CAALFM_C404240CA, CAALFM_C404270WA, CAALFM_C404280CA, CAALFM_C404300CA, CAALFM_C404330CA, CAALFM_C404350WA, CAALFM_C404360WA, CAALFM_C404380CA, CAALFM_C404400CA, CAALFM_C404440WA, CAALFM_C404500CA,
CAALFM_C404510WA, CAALFM_C404520WA, CAALFM_C404560CA, CAALFM_C404600CA, CAALFM_C404620CA, CAALFM_C404630CA, CAALFM_C404650WA, CAALFM_C404660CA, CAALFM_C404670CA, CAALFM_C404720WA, CAALFM_C404750WA, CAALFM_C404760CA, CAALFM_C404810CA, CAALFM_C404820CA, CAALFM_C404860WA, CAALFM_C404870CA, CAALFM_C404920WA, CAALFM_C404950WA, CAALFM_C404970CA, CAALFM_C404990CA, CAALFM_C405000WA, CAALFM_C405010WA, CAALFM_C405080CA, CAALFM_C405160CA, CAALFM_C405180CA,
CAALFM_C405200CA, CAALFM_C405220CA, CAALFM_C405250WA, CAALFM_C405260WA, CAALFM_C405310WA, CAALFM_C405360CA, CAALFM_C405380CA, CAALFM_C405390WA, CAALFM_C405400CA, CAALFM_C405440CA, CAALFM_C405580CA, CAALFM_C405590WA, CAALFM_C405620CA, CAALFM_C405640CA, CAALFM_C405650WA, CAALFM_C405730WA, CAALFM_C405790WA, CAALFM_C405800CA, CAALFM_C405810WA, CAALFM_C405820WA, CAALFM_C405830WA, CAALFM_C405850CA, CAALFM_C405860WA, CAALFM_C405870CA, CAALFM_C405890WA
